microRNA set: RNA polyadenylation
Species: Mus musculus
Database: miEAA, miRPathDB GO Biological process mature

microRNAs (3):
- mmu-miR-369-3p
- mmu-miR-874-3p
- mmu-miR-374b-5p
